PMC9528985-supp Gr.276591.122 Supplemental Table S5.xlsx-Crebbp Down-Hgnc Symbol
Homo sapiens, Enrichr library Rummagene signatures

Study: PMC9528985
Set type: gene sets mined from supplementary tables of open-access papers
Resource: https://rummagene.com/

Labelled down (1240):
RSAD1, COX6A2, CHRNA4, ADSS2, TMEM163, GAD1, KCTD13, RRP12, SDCCAG8, GPR88, CMTM3, CNTNAP1, PAGR1, RHBDL1, CDC42SE2, CTSO, OPRD1, ZNF341, METTL9, MAPK8IP1, TRIB3, SSC5D, WIZ, SLC3A2, MGLL,
UNC119B, DCAF15, S100B, MTHFD1L, KRT9, GABRA2, PROM1, MED14, COL16A1, PPFIBP2, VSTM2B, ABCC4, CTHRC1, CDH13, C1QTNF5, ZNF25, UBR4, SLC25A22, ASIC4, DLL3, PTPRU, TMEM87B, DYNLT3, GSTM1, ST8SIA4,
DMTN, CMTM5, HCRTR1, EPB41L1, CSNK1A1, ALDH3A2, ATG10, IGFBP5, GPR137C, NT5E, ATN1, ATXN2, GPR4, ITGA6, PTPRM, PACRG, USP5, LINGO1, FLOT2, BAALC, DDIT4, TAF6, COLGALT2, TSPAN5, MAGI3,
PDGFB, HRH2, SPATS2L, CPXM1, PGBD5, SSBP3, KLF9, CDK19, GABBR2, P2RX7, DOK5, ZNF467, EPAS1, LYPD6B, RTN4R, MYH8, RTN4RL1, SUSD4, ZNF593, SGSM2, ACO1, PEG3, GSDME, ARSG, ASIC1,
HTR3A, RASD2, PELI1, ADO, SRL, FGFR3, PRKD1, PHYHIPL, SYT1, FZD4, CUL3, OTOF, CORO6, SYNDIG1, PRKCQ, MAPK3, CRHBP, EFNB3, INPP4B, FUT8, STAC, MYRIP, CHST8, CRY2, PPHLN1,
PGM1, NOG, DGKG, TMCO1, JAK3, TMIE, SGCB, RSPH1, DCXR, ADGRG3, CAV1, ADAMTS2, DSC3, MET, MINDY2, DGKZ, PRAG1, DUSP4, ADAM19, TSHZ3, CPD, QDPR, ARHGAP33, WWOX, CREB3L1,
CAPN3, B3GALT5, SUCLG2, SERP2, DHDH, SLC25A42, IGSF8, ANGPTL2, MC4R, ACSBG1, DNAJA4, ITGA3, SMURF2, GALNTL6, ANXA11, LAMA5, DBX2, DMAC2, PLK2, METRN, SCN3B, PDE4DIP, CRTAC1, ELOVL4, KCNA6,
PTPRT, GCAT, GAB2, RAP2A, SHISAL1, SEMA4A, SIRAL2, YIPF6, DOK4, ANKRD6, KLF4, OTUB2, NAA60, SPSB4, TENT2, NRG3, BCL2L11, METAP1, LAMA1, ACOT2, SYT3, RASGRF2, GRIK1, AKIP1, RCL1,
CAP2, ELFN2, SLC6A11, BRINP2, CGNL1, SMPD3, ARRDC4, ENTPD2, TIMP2, SLCO5A1, SLC9A9, ATP1A1, AGAP3, ALDOA, USP11, MTCH1, ABR, TRO, RAP2C, NRG1, ELOVL6, SYNM, ACAN, CHST2, MFRP,
NBL1, CDH11, OXTR, ZFYVE28, REEP6, POMGNT2, VGF, PARVG, CRHR2, TACR1, FBXO11, CROT, TNFAIP8, HKDC1, DOC2A, PCSK2, TSHZ2, SLC35B4, PDLIM4, TMEM132E, SLC37A2, ELMO1, ITGA5, CUX2, FBXW5,
OLFM1, PLXND1, DCTD, MRAS, SLC22A3, TMEM237, STC1, COL6A1, FBLN1, NFE2L3, CDPF1, ALS2CL, ADRA2A, PARP6, RASGRF1, TSPAN17, CDC20B, WFS1, NRBP2, SLC2A4, S100A16, WNK1, DKKL1, AQP11, DCLK3,
HCK, GAD2, LANCL2, UBA3, ZDHHC8, MDGA1, SEMA4F, HRH3, ADORA1, SSBP2, MATN2, INF2, MAN2A1, RGS6, CCDC25, NUPR1, RHBDL3, LMO2, TPD52, SLC19A2, CPNE7, SRA1, CAMK2N1, TPM1, ORC6,
TNIK, MMP17, EMX1, TCFL5, GDF15, TNFRSF21, ZDHHC22, PRR5L, TAC3, VPS37A, ADGRA1, PCGF5, HLF, LHX6, CPLANE1, CACNG3, LHFPL1, CORO1C, ENTPD3, CCK, MAFB, LYNX1, GSE1, VPS37C, CNTN4,
DUSP15, EFHD1, NDRG1, CAMK2B, RAB3IP, GREM2, CDH9, TIMCC, DACT2, LPL, ARHGEF16, FER1L5, LRRC2, ZNF185, ADRA1B, TMEM108, UBLCP1, RAB11A, RSPO1, COL6A2, FST, KCNJ4, PHF24, CREBBP, DPF1,
FGFRL1, NFIL3, SLC17A7, RIPOR2, FTH1, LRRN1, ATP12A, TPPP, GRIN2D, DTNB, ITGAV, TUBG2, OPTC, BAIAP3, MICOS10-NBL1, MGRN1, DNAJC27, NUDT11, IQSEC1, HTR6, DSC1, TBC1D5, PAQR3, CROCC, SCD,
HFE, ME3, NARF, TRIM62, G3BP2, TEC, CDK8, STUM, LEPROTL1, CACNA1G, ABHD17C, TRHR, TBCK, CACNA2D2, MAMLD1, GPC6, MLXIP, STAT6, SIDT1, SORBS1, IGFBP7, CEP83, SHMT2, TSLIG3A, ZNF275,
TACR3, HAP1, TXNRD3, AHCYL1, DEPTOR, EPB41L4A, IGSF3, RASGEF1A, THBD, PRRC1, B3GLCT, THRSP, MICALL2, EPDR1, PEA15, PRSS35, TMEM25, ANXA6, MAF, CAMKK2, SLC29A1, SLC15A2, CPNE5, TRABD2B, PTPRN2,
SERPINA3, UNC80, SCNN1A, ADAMTS3, ID2, SGPL1, DIO2, GABRD, PPP1R3G, TRIL, SDK2, COL6A5, PPA2, COMMD8, CAMK1G, KRT77, MPP2, ARL4D, ZBTB34, MICAL2, MAP7D2, BCOR, RGS10, TPCN1, MFSD6,
VPS13A, MAN1C1, UNC5B, SLC35E1, CA5B, ADAMTS1, SNX30, SPACDR, SV2A, SLA, RBFOX2, FBLIM1, RTN4IP1, KCNS2, SLC33A2, ST8SIA5, ZNF775, RIMKLA, RAPGEF3, CAMK2A, ENPP2, MMP24, SLC1A5, CCKBR, TCF24,
CFAP70, IL16, SLC6A7, ALK, DPH3, KIF3C, SLC45A4, SCN2B, ALDH18A1, SOCS2, DUSP18, CORO2B, CHRM1, GNB2, LARP1B, KIF17, RGS11, UNC5A, PGAP2, NPTX1, OSBPL3, IDH3B, ITGA7, SOAT1, AP3S2,
SH3PXD2B, NPTXR, CACNG5, GSTM5, RAB3IL1, SSTR2, ZBTB18, SEMA6A, LIX1, EPHA8, RAB3B, DHRS3, SYT10, EPHB3, MAL2, ACSF2, HK2, FZD1, SBK3, PNOC, TGFB2, PIGQ, SFXN3, ATRN, PITPNM2,
VPS26C, NUDT10, STARD7, APLN, PDCD4, ARHGEF2, MDH1B, TMEM35A, LDB2, CYB5R1, PRRT2, IL4R, SYTL2, LIN7A, FOXO6, RHOQ, SYNPR, CX3CL1, ATP2B4, FAM131C, NEFL, ABLIM3, SMOC2, SERTAD2, CYP46A1,
RHOBTB2, ANKRD13A, KALRN, WDR6, PLD1, PFKFB3, USP28, CLIC4, RASAL1, DUSP7, CHAC1, TNC, PIEZO2, STAT5B, PCDHAC1, DPH3P1, CAMKV, MEGF11, C2CD2L, LYNX1-SLURP2, GCH1, CHRM3, MIMS2, GPR61, GRIK4,
EIF4EBP1, GAB4, SYT17, CHST11, RCN1, ATP1B2, ESR1, RBFOX1, SEL1L3, CFAP68, KCNIP2, MMD2, PYCR1, GNG4, SEC14L1, MFGE8, HTRA2, KLHL42, ATF5, AGFG1, TMEM168, ABTB3, NUAK1, OSBPL10, FGD5,
HSD17B7, RSPO2, ORMDL1, CHRM4, ARPC4, NEURL1B, SERPINF1, ABHD2, KCNC4, PLP2, PPP1R16B, PDZD11, CAMKK1, CD55, RGS14, NR1D1, IGFBP2, KCNH1, RAB6B, RPS6KA2, PHYHIP, BMP7, COL18A1, LETMD1, LRRTM3,
EIF2B5, HSPB8, ITPKA, USP13, LRRC75B, RAMP1, IDUA, RMND5A, PI4KA, SDK1, ACOT11, GNPTAB, PPP1R12B, VIPR1, GPHN, FANK1, TPPP3, FRMD4B, LSS, CACNA1I, EXTL1, NAGA, SDC2, KCNIP1, HSPA12A,
VPS26B, GNAI3, SPON1, DBP, SH3BP4, FN1, NFYA, ARL16, MAPRE1, N4BP3, UCP2, AMOT, GPR6, WIPF3, HSPA2, LZTFL1, AKNA, TAB2, ZBTB7C, SLC52A2, DNAJA3, PLXNA4, L1CAM, MTRFR, HADH,
PDZRN3, SLC9A5, NR2F1, PPP1R1B, SLCO1C1, RGS19, PRDM8, PLPP5, CLCN2, CASS4, GLP1R, LRTM2, ARL8B, APBB2, UBASH3B, FAIM2, MEGF8, LARGE1, ZDHHC15, ACE, ANO6, PPIF, AMDHD2, RCOR2, LRFN2,
PLXNC1, PLXDC1, STARD5, PRKCE, LAYN, RGS8, PGM2, PRMT7, SPARCL1, GADD45G, KCNV1, REXO2, RIMS4, CDKN1C, RAB18, SIPA1L2, AK5, CHCHD10, COL4A1, ADAM22, PTGER3, PLPPR4, HS6ST1, ADORA2A, ISLR2,
ZNF804A, BTBD3, SCN5A, TMEM41A, IGFBP4, ARHGEF28, PLXNA2, SLC25A23, SLC6A1, LANCL3, GSG1L, VEGFB, VEGFA, AARS1, CDH24, ICAM5, DISP3, ADGRG1, TLE1, SCUBE1, MAML3, MGAT5B, OPN3, WNK2, PREX1,
ITGB3, MTCH2, ADAMTS15, SYCE2, PKN1, TIMP3, CWH43, TIMP4, PSPH, NTM, CMPK2, SLC41A3, NHERF1, CNEP1R1, RBPMS, GABRG2, CDHR1, IMPA2, SORCS2, LRRC8A, VXN, SPCS3, FNDC4, FIBCD1, PLCH2,
CDH22, CYP2U1, CACNG4, LRRC8B, ACSS2, SIDT2, PTPN5, BMAL1, NOS1, LRRC4, SHISA9, ST3GAL1, CBLN4, LHFPL2, KIAA1217, CPLX3, CLPTM1, GGA2, MASP1, PCYOX1L, AVPR1A, STARD4, KLHL5, LRP4, GDF10,
REEP1, SNTA1, GRM4, COL5A1, GABRA5, GLCE, PIK3R5, CHST1, ITGA4, DRD2, PRMT8, THEM4, AK4P3, ARSB, LYPD1, SLC7A3, TRIM26, ABHD6, P4HA1, PLCH1, ALDH1L2, PDE8B, VAC14, TMEM266, DAB1,
VEGFD, RASGRP1, KCMF1, ABHD13, NTSR1, CA12, KCNJ9, MRPL35, SLC1A1, PAPOLA, LMAN2L, HCN4, PMVK, RRBP1, H6PD, QSOX2, TM6SF1, ADCY7, HPCAL1, NELL1, DPP6, DDHD1, PIGA, ASTN2, MINAR1,
NTRK3, PTPRD, ARRDC2, GPR155, SERPINB9, L3MBTL4, PIP4K2A, RBP4, FCGRT, GRIN3A, INPP5J, CORT, AHNAK2, CCDC116, GMPPA, ETNK2, VARS1, EGLN3, KCNG1, B3GAT1, PCDHGC4, SLF1, RTL4, SIRT3, SPATA2L,
DAGLA, PDXK, HPCA, DAZAP2, EPOP, TIPE1, PARM1, APOBEC1, TMEM97, LIN7B, CLYBL, KCNH2, CHPT1, MAP6D1, EHMT2, SLC16A6, SLIT1, SLC2A1, GAMT, IGSF21, DDR2, RNF157, RAD23A, CIPC, SLC48A1,
ATP1A2, TMEM39B, CCNA1, CHRNA3, GNA12, CLMP, GAS7, IGSF9B, ADORA2B, LRRC3, CD36, TMA7, LRRC59, SORCS3, SELENOP, HAS3, MERTK, CCDC85C, PLK5, CDS1, FADS1, AP1AR, INPP5A, TSPAN14, WNT4,
UTRN, EPB41L2, RASSF5, RPH3A, STK32B, SLC8A2, RBMS3, SMOC1, SLAIN2, PDE8A, MATK, PBX2, NMBR, CPLX2, SLC35H1, CLIP1, ACKR3, SERTM1, RAVER2, ABCA8, LAMB1, RXFP1, FBXL2, RASGRP2, ADRA2C,
CACNA2D3, DOLK, ICE1, ABCA9, RHOF, GOLPH3, TRIB2, SLC32A1, STAC2, PPP4R4, PPM1K, WIPF2, DPY19L1, RBFOX3, CDH4, GJD2, SPRN, FXYD7, TMEM176A, JPH4, ZC3H12B, NADSYN1, ST8SIA2, GNG5, E2F1,
ZDHHC23, ROBO3, PLLP, KIFC2, FAM171A1, SLC16A1, ARSA, GATM, PPP1R3C, WNT9A, GPR12, ALDH1A3, GDF1, GNG5B, BTBD6, GRK5, SYN2, NTRK1, PRR14, CRMP1, DLK1, ORAI3, PDPR, SYT13, TTL,
DSP, CDC42EP2, PSME3, TMEM123, PRRT1, TEF, PRR5, PITPNM3, BAIAP2L2, CSGALNACT1, FOXK2, NDEL1, CD74, KIAA2013, RTN4RL2, ADAMTS12, IQSEC3, MMP2, IDH3G, EPHX1, HMX1, RELN, CNTFR, SLC18A2, MSN,
NALF2, ACOT1, PIEZO1, LRRC20, ZFP57, RFLNB, SLC24A4, CNIH3, GALT, TMEM65, MPRIP, NR2F2, PDE2A, SNX7, OSMR, ZFP41, COL4A2, SLC13A5, SF3B2, MANEAL, MVD, SLC7A5, CA8, LSM11, TNFRSF19,
CARMIL1, EFNB1, PCSK6, KIF6, EML2, SHISA4, TIFA, RASA3, THAP4, FAM163B, CNST, NTN1, SPHKAP, LRRC55, PKNOX2, ARAP3, TOX2, ABLIM2, IZUMO4, TAF9B, STC2, VSTM2A, ELN, PSAT1, CSRP1,
DLST, SERPINE2, CTH, PMP22, ADAMTS18, TMEM231, SVIL, SERPINH1, CD44, ISOC1, CISH, SLC7A8, MTMR2, LYPD6, SLC52A1, AK4, COMMD6, CCP110, DGAT2, PADI2, GYPC, KCNAB1, MB21D2, FNDC3B, ZNF575,
PANX2, FBXO7, CDV3, STRADB, CCBE1, HTRA1, NTF3, CBLN1, GUCY1B1, PLCB3, NRP2, ATRNL1, NPNT, TNN, TMX1, NAPEPLD, BCL6, PEX26, CD83, SSTR4, NT5DC2, SSPN, FNDC3A, CLVS2, KCNA1,
CWF19L1, DPF3, TM9SF3, FNDC5, GRP, WASF3, TDRD7, CREG1, SMAD3, CNR1, AJAP1, PDE4B, ACTN2, ALPL, PTPRO, MTMR4, SOS1, TLR3, NKD1, RAP1GAP, EPHA4, TMOD1, CANX, SIK2, DEAF1,
HRH1, CRAT, SIAH2, THSD7B, ZBTB46, ABCG4, HS6ST3, GM2A, PIP5K1C, IGF1, GDA, TCERG1L, CENPX, UBE2E3, SLC29A2, SLC24A3, TMA7B, DRAXIN, MYO5B, BHLHE40, UNC5D, PODXL, BTBD2, TGFB3, VSNL1,
KCNT1, RGS16, CCNJL, GALNT3, RANGAP1, FNDC1, TMEM41B, ATF4, UMAD1, CLK3, KCNK9, CALB2, CYGB, ASIC2, DGKK, PPP1R3E, CPAP, PLPP4, GRIA2, NBEA, B2M, RAMP3, SLC4A8, SLC35E4, GABRG3,
SFXN1, HEG1, ZC3H8, MAGEL2, PPP2R5A, RET, HMGCLL1, NUCB2, NXPH1, ANKRD55, GPC3, ELOVL7, PDYN, SLC38A3, DOP1B, CXCL14, DCLRE1A, AMPD2, SORCS1, SIRPA, CXCL12, GYS1, PPA1, NEK6, ANKRD29,
TXNDC11, SLC12A8, FSCN1, SDC4, GFRA2, DNAH9, ELMO2, GPR139, LMO4, CEMIP, CIART, CYP2S1, MIB1, PCDHA13, LDAF1
